# actin filament uncapping

Organism: Canis lupus familiaris
Source: Gene Ontology annotations
Aspect: biological process
Evidence codes: IEA electronic annotation

The removal of capping protein from the end of actin filaments to free the ends for addition, exchange or removal of further actin subunits.

Genes annotated directly (1):
- ACTN2 (actinin alpha 2): involved in, IEA

Further genes annotated to more specific terms (1):
- CARMIL1 (capping protein regulator and myosin 1 linker 1)

Identifier: GO:0051695
Synonyms: F-actin uncapping
Parent terms: is a positive regulation of actin filament depolymerization
Child terms with annotated genes: barbed-end actin filament uncapping (1)
